Transcription factor: ALX1 (ALX homeobox 1)
Species: Homo sapiens
Database: ChEA3 tissue library, osteoblast
Content: genes co-expressed with the factor in samples of this tissue

Co-expressed genes (300):
HNF4G, ZNF670, DOK2, NRL, BASP1, AIMP2, ACAA2, PLA2G4A, TRA2B, CCT6A, DLAT, MAD1L1, NETO2, PINX1, MRPL3, NQO1, CNOT9, RPP25, EN1, RTL6, TMEM169, ABRACL, PAK1IP1, TNFRSF11A, RP11-989E6.13,
PGD, BDKRB1, TRPC3, PSMC2, G6PD, TMSB4X, DCPS, FARSB, UTP14A, UBL4B, MAPK8IP1, IMP4, SYT6, RP11-51F16.9, GNL3, EIF2S1, BNC1, TMEM132D, LTV1, POPDC3, AMD1, ITPRIP, EFNB3, DKC1, PDE4D,
MRM2, GSC, PPP1R8, CHMP6, NUFIP1, POLR1E, SNX12, DOLPP1, SEPHS1, CTC-429P9.4, LOC102724594, ALKBH2, SSR2, DDX21, PAGR1, APEX1, PDSS1, FAM222A, MPDU1, ELFN1, EBNA1BP2, MRPS35, TMEM71, KRTAP4-1, H3-3B,
PLRG1, IDH3A, PIGW, DHX15, EIF5A, CTC-575D19.1, MCM6, ABCE1, HTR7, TALDO1, ZNF830, RP11-613E4.5, TTYH2, TSN, ADRB2, FAM217B, C4orf46, UBIAD1, C11orf58, MAK16, NOL11, GSTT2B, PLEKHO1, ZSCAN12P1, EIF2B3,
NDUFAF5, SNRPB2, NME1-NME2, DNAJA1P5, FAM32A, DSCC1, TXNL4B, NIFK, PSME3, PARVB, DDX10, MACROH2A2, RP11-729L2.2, TRMT6, TGIF2-RAB5IF, EIF3I, HES1, MIS12, ELN, NANP, RPSAP70, POP1, SAMM50, SLC25A15P5, PRDX1,
DUSP5, DDX31, WDR53, COPZ1, PWP1, RP11-15H20.8, RHOG, TXNL1, TFB2M, RP11-654E17.2, DDX18, SH3GL2, SHLD1, MAPRE1, POLR3H, CDO1, LIPI, TAF1A, RP11-432M8.8, EEF2KMT, TTF1, ANXA5, CFAP58, RPS28P7, MRPL15,
ERG, NR2C2AP, ORC5, RP11-188I24.1, SEC13, GTF2H3, GSTM1, BEND5, CEP41, BYSL, STK32C, ZNRD2, SNTG2, FAM111B, PSMD11, RRP9, RP11-1198D22.1, CBX3, SMIM43, ASCL1, ALG8, ZBTB42, HPDL, PLBD1, AC008914.1,
CHTF8, KRT10-AS1, AAR2, FCRLA, SMIM2, CHCHD4, MARS2, PRXL2B, BRI3BP, RP11-490H24.5, NPM1P9, WDR3, AMPH, SRSF1, MVK, WWC1, ZBTB9, SLC25A15, TRIP4, ARPC4, BCL11B, S100A16, YRDC, NAA50, OLFM2,
SLC35B1, TOMM22P5, EMP3, STRAP, HYLS1, NRAS, ICAM3, DARS2, NUDT10, ABTB3, GNL2, ZWILCH, MARCO, MTERF3, TMEM109, MPV17L2, EIF4E2, NDUFAF1, ZNF689, RP11-395C3.1, GTF2E2, RPL7L1, VN1R67P, ZW10, IGKV1OR1-1,
PDE7B, FABP5, GPHN, RP11-529K1.3, URM1, TMEM121B, TAGLN2, BAIAP2, MYG1, WNT5A, RTN4IP1, DUSP12, CCT8, SLF1, UBR7, ETV2, TRMT10C, LRRC59, ACRV1, CCT5, ARMC6, DHX9, RADX, WDR4, RPP40,
PIGC, MRFAP1, RDH8, DYNC1LI1, MTCO3P22, CTD-2021K4.1, RP11-466H18.1, BRF2, AC004057.1, AHSA1, ATXN10, RTL3, TOMM20, DCLRE1B, HMBS, GUCA1A, RP4-539M6.19, PSMD1, PSMC1P1, TIMM22, NTAQ1, PREX1, NOL10, CDC123, FANCB,
RIBC2, ZC3HC1, UCHL5, TCP1, NUS1P2, MTFR1, VTA1, PLPBP, CCDC77, SLC35A4, UBE2N, TSPAN7, LCMT1, FBXO4, PFDN1, HSPD1, AMOT, CDC6, AARSD1, PIERCE1, RP11-73M18.2, CFL1, PIR, KITLG, KARS1
